# Epistaxis

Organism: Homo sapiens
Source: Enrichr library DisGeNET
Set type: genes associated with a disease
Resource: https://www.disgenet.org

Genes (50):
- ACVRL1 (activin A receptor like type 1)
- CTLA4 (cytotoxic T-lymphocyte associated protein 4)
- DTNBP1 (dystrobrevin binding protein 1)
- ENG (endoglin)
- EPOR (erythropoietin receptor)
- ETV6 (ETS variant transcription factor 6)
- F10 (coagulation factor X)
- F11 (coagulation factor XI)
- F13A1 (coagulation factor XIII A chain)
- F2 (coagulation factor II, thrombin)
- F5 (coagulation factor V)
- F7 (coagulation factor VII)
- FGA (fibrinogen alpha chain)
- FGB (fibrinogen beta chain)
- FGG (fibrinogen gamma chain)
- FYB1 (FYN binding protein 1)
- GATA1 (GATA binding protein 1)
- GBA1 (glucosylceramidase beta 1)
- GDF2 (growth differentiation factor 2)
- GFI1B (growth factor independent 1B transcriptional repressor)
- GGCX (gamma-glutamyl carboxylase)
- GP1BA (glycoprotein Ib platelet subunit alpha)
- GP1BB (glycoprotein Ib platelet subunit beta)
- GP6 (glycoprotein VI platelet)
- GP9 (glycoprotein IX platelet)
- HLA-DPB1 (major histocompatibility complex, class II, DP beta 1)
- HPS1 (HPS1 biogenesis of lysosomal organelles complex 3 subunit 1)
- HPS6 (HPS6 biogenesis of lysosomal organelles complex 2 subunit 3)
- ITGA2B (integrin subunit alpha 2b)
- ITGB3 (integrin subunit beta 3)
- JAK2 (Janus kinase 2)
- LYST (lysosomal trafficking regulator)
- MCFD2 (multiple coagulation factor deficiency 2, ER cargo receptor complex subunit)
- MPL (MPL proto-oncogene, thrombopoietin receptor)
- MYH9 (myosin heavy chain 9)
- NBEAL2 (neurobeachin like 2)
- P2RX1 (purinergic receptor P2X 1)
- P2RY12 (purinergic receptor P2Y12)
- PLAU (plasminogen activator, urokinase)
- PRKACG (protein kinase cAMP-activated catalytic subunit gamma)
- PRTN3 (proteinase 3)
- PTPN22 (protein tyrosine phosphatase non-receptor type 22)
- RASGRP2 (RAS guanyl releasing protein 2)
- RUNX1 (RUNX family transcription factor 1)
- SLFN14 (schlafen family member 14)
- SMAD4 (SMAD family member 4)
- TBXAS1 (thromboxane A synthase 1)
- TET2 (tet methylcytosine dioxygenase 2)
- VWF (von Willebrand factor)
- WAS (WASP actin nucleation promoting factor)
